microRNA set: Carcinoma, Laryngeal
Species: Homo sapiens
Database: miEAA, HMDD precursor

microRNAs (19):
- hsa-mir-106b
- hsa-mir-10a
- hsa-mir-10b
- hsa-mir-1276
- hsa-mir-1290
- hsa-mir-152
- hsa-mir-195
- hsa-mir-205
- hsa-mir-20a
- hsa-mir-23a
- hsa-mir-27a
- hsa-mir-296
- hsa-mir-30b
- hsa-mir-34a
- hsa-mir-34c
- hsa-mir-423
- hsa-mir-489
- hsa-mir-519b
- hsa-mir-632
